# protein deacetylase activity (GO:0033558)

Organism: Caenorhabditis elegans
Source: WormEnrichr library Coexpression Predicted GO Molecular Function 2018
Set type: genes predicted for the term from their co-expression with genes already linked to it

Genes (82):
san-1, athp-2, tim-1, fan-1, lin-53, snpc-1.1, F40F8.11, eri-1, spn-4, lex-1, cku-70, zen-4, lin-35, glp-1, clk-2, aph-1, rcor-1, aap-1, div-1, cdk-1, orc-1, slx-1, ubq-1, scc-1, pole-1,
ani-1, puf-7, klp-19, wee-1.3, drp-1, fbxl-2, mig-5, cyk-4, ergo-1, pash-1, dscc-1, dut-1, srgp-1, R05D3.8, ythc-2, pig-1, rpa-1, mdt-8, pold-1, tlk-1, npp-10, hmp-2, paa-1, apc-1, usp-46,
lag-1, gld-3, wdr-5.1, tbg-1, wago-1, spd-2, tut-2, ani-2, patr-1, T16G12.6, swsn-2.2, inx-14, mre-11, pcn-1, T12C9.7, fsn-1, T07F8.4, dcap-2, glh-3, tba-1, npp-16, mes-1, tbp-1, hira-1, icp-1,
drsh-1, pgap-1, mcm-10, plk-1, ari-1.4, dsh-2, him-1
